microRNA set: GO0005099 ras gtpase activator activity
Species: Rattus norvegicus
Database: miEAA, miRWalk GO mature

microRNAs (3):
rno-miR-132-3p, rno-miR-335, rno-miR-212-3p
